# collapse

Organism: Homo sapiens
Source: Harmonizome dataset GeneRIF Biological Term Annotations
Set type: biological term
Association: gene-biological term associations from literature-supported statements describing functions of genes
Measurement: association by literature curation

Genes (37):
MAPT, NBN, PRNP, TIMELESS, YWHAQ, EFNA5, CD1B, GTF2B, CALM1, CD1C, KPNB1, KCNB1, LEP, RAN, SATB1, SCARB2, COPZ2, BAX, GFAP, ATR, CASP9, EDN1, COPZ1, PARG, SNCA,
RPA1, NUP153, CD1E, PCNA, ARF6, APP, PLXNB1, RASA1, CD1D, TGM2, MUS81, WRN
